GO term: dihydrolipoyl dehydrogenase (NADH) activity
Species: Drosophila melanogaster
Database: Gene Ontology annotations
Description: Catalysis of the reaction: N(6)-[(R)-dihydrolipoyl]-L-lysyl-[protein] + NAD+ = N(6)-[(R)-lipoyl]-L-lysyl-[protein] + NADH + H+.
Identifier: GO:0004148
Parent terms: is a oxidoreductase activity, acting on a sulfur group of donors, NAD(P) as acceptor
Aspect: molecular function
Evidence codes: IBA biological aspect of ancestor; IEA electronic annotation; ISS sequence or structural similarity; NAS non-traceable author statement

Genes annotated directly (1):
- Dld: enables, IEA; ISS; IBA

Complexes and other annotated entities (2):
- Mitochondrial pyruvate dehydrogenase complex, Pdha1 variant: enables, NAS PMID:38741935
- Mitochondrial pyruvate dehydrogenase complex, Pdha2 variant: enables, NAS PMID:38741935
